Organism: Macaca mulatta
Source: Gene Ontology annotations
Aspect: biological process
Evidence codes: IEA electronic annotation

Genes annotated directly: involved in, IEA (8):
- SLC1A6 (solute carrier family 1 member 6)
- SLC6A9 (solute carrier family 6 member 9)
- SLC6A11 (solute carrier family 6 member 11)
- SLC6A3 (solute carrier family 6 member 3)
- SLC29A4 (solute carrier family 29 member 4)
- SLC22A3 (solute carrier family 22 member 3)
- SLC1A7 (solute carrier family 1 member 7)
- SLC29A2 (solute carrier family 29 member 2)

Further genes annotated to more specific terms (10):
SLC18A1, SLC18A2, SLC18A3, SLC18B1, SLC1A2, SLC22A1, SLC22A2, SLC6A1, SLC6A2, SLC6A4

GO term: neurotransmitter uptake
The directed movement of neurotransmitters into neurons or glial cells. This process leads to inactivation and recycling of neurotransmitters.
Identifier: GO:0001504
Synonyms: neurotransmitter import
Parent terms: is a neurotransmitter transport; is a import into cell
Child terms with annotated genes: histamine uptake (4); neurotransmitter reuptake (12)
